Curated Gene Ontology annotations of one organism
Evidence codes: IPI physical interaction

protein binding (molecular function, GO:0005515)
- P22575 (Tyrosine-protein kinase-interacting protein): enables, IPI with UniProtKB:P07948 PMID:16155203; enables, IPI with UniProtKB:P06239 PMID:17005671; enables, IPI with UniProtKB:P06239 PMID:17382937

Organism: Herpesvirus saimiri (strain 488)
